# bone resorption disease

Organism: Saccharomyces cerevisiae S288C
Source: Alliance of Genome Resources disease annotations
Evidence codes: IEA electronic annotation

A bone remodeling disease that results in an abnormal decrease of bone density or mass.

Associated genes (1):
- PHO8 (alkaline phosphatase PHO8): marker via orthology, IEA based on Alpl (Rno)

Further genes annotated to more specific terms (9):
- GLR1 (glutathione-disulfide reductase GLR1)
- HOG1 (mitogen-activated protein kinase HOG1)
- HST1 (histone deacetylase HST1)
- POL30 (proliferating cell nuclear antigen)
- RCH1 (Rch1p)
- SAC6 (fimbrin)
- SEC27 (coatomer subunit beta')
- SIR2 (NAD-dependent histone deacetylase SIR2)
- SOD2 (superoxide dismutase SOD2)

Identifier: DOID:0080011
Synonyms: Bone Resorption; Bone Resorptions; Osteoclastic Bone Loss; Osteoclastic Bone Losses
Parent terms: is a bone disease; is a bone remodeling disease
Child terms with annotated genes: osteoporosis (9)
